Organism: Danio rerio
Source: FishEnrichr library Phenotype GeneRIF Predicted zscore
Set type: genes predicted for the term from their co-expression with genes already linked to it

Genes (90):
adgrg6 ajuba akt2 alcamb and2 arf1 bms1 boc cdh2 cdkn1ca cdon cdx4 cemip2 cers2b crabp2b dld dlx2a dlx3b efnb2b elavl1a epha4a ephb4b etv4 ewsr1a fbl
fbn3 fgf3 fgfr1a foxc1a foxd3 frem1b fzd7a gar1 gbx2 gli2a gli2b gpc4 greb1 hapln1a hdac1 hes1 hey1 hmcn2 hoxd4a id1 igf2bp1 itga8 kdm6ba klf6a lama1
lamb1a lfng meis3 mmp15b nog1 nrarpa paics pard6gb pax3a pcdh18b pdgfra pes1 plod1a prdm1a prdm5 ptch2 qkia sae1 selenoh sfrp1a six3a smarca4a smo snai1b sox2
sox9a sox9b spry4 tfap2a tp53 vangl2 vap wls wnt5b yap1 ybx1 zbtb16a zeb1b zeb2a znf503

Gene list: epithelial cell morphogenesis
